Organism: Gallus gallus
Source: Gene Ontology annotations
Aspect: biological process
Evidence codes: IEA electronic annotation

Genes annotated directly (1):
- SLC17A5 (solute carrier family 17 member 5): involved in, IEA

GO term: D-glucuronate transmembrane transport
The process in which D-glucuronate, the D-enantiomer of glucuronate, is transported across a lipid bilayer, from one side of a membrane to the other.
Identifier: GO:0042874
Parent terms: is a glucuronate transmembrane transport
